# GO0032264 imp salvage

Organism: Homo sapiens
Source: miEAA, miRWalk GO mature

microRNAs (11):
- hsa-let-7e-5p
- hsa-miR-939-5p
- hsa-let-7a-5p
- hsa-miR-30c-5p
- hsa-miR-193b-3p
- hsa-miR-34a-5p
- hsa-miR-10a-5p
- hsa-miR-16-5p
- hsa-miR-335-5p
- hsa-miR-484
- hsa-miR-24-3p
